Factor: Hnf4 (Hepatocyte nuclear factor 4)
Species: Drosophila melanogaster
Database: ChIP-Atlas target genes
Method: ChIP-seq peaks within 1 kb of the transcription start site, averaged over public experiments; at most 1,000 genes are listed

Genes ranked by mean peak score (19):
- ORY (Occludin-Related Y)
- Ste12DOR (Stellate 12D orphon)
- Pp1-Y1 (Protein phosphatase 1, Y-linked 1)
- CG43798 (uncharacterized protein)
- yip2 (yippee interacting protein 2)
- Mcad (Medium-chain acyl-CoA dehydrogenase)
- Ank2 (Ankyrin 2)
- Hsp70Ba (Heat shock protein 70 Ba)
- hydra (hydra)
- cbt (cabut)
- His1:CG33864 (histone H1)
- His1:CG33849 (histone H1)
- His1:CG33846 (histone H1)
- His1:CG33843 (histone H1)
- His1:CG33840 (histone H1)
- His1:CG33837 (histone H1)
- His1:CG33804 (histone H1)
- CG18810 (uncharacterized protein)
- Maf1 (Maf1)
